Gene set: male infertility
Species: Homo sapiens
Database: Harmonizome dataset GWASdb SNP-Disease Associations
Link: http://jjwanglab.org/gwasdb/gwasdb2/gwasdb2/go_trait/DOID:12336
Set type: disease
Association: gene-disease associations by manual GWAS curation
Measurement: genetic association by data aggregation from genome-wide association and other genetic association studies

Genes (49):
PTK2, CHSY1, PDE3A, CFB, HLA-DRA, TDRKH, NTM, TSBP1, CRACR2A, FAT1, PCSK5, MACROD2, CNTN5, LINGO2, NALF1, EPSTI1, ROBO1, DSCAML1, BTNL2, MOBP, USP8, DPF3, NELL1, CSMD1, SOX5,
LOC100289473, LOC100288181, PKNOX2, PEBP4, STK32C, SGSM1, ARHGAP42, SLC35F4, TEX36, PTPRD, GALNT12, SLCO5A1, PSAT1, MARCO, ESR2, ANAPC4, ASTN2, NOTCH4, AOX2P, DNAH10, OR56A4, PHF2P1, LHFPL3, TSNARE1
